potassium channel complex
Drosophila melanogaster, Gene Ontology annotations

An ion channel complex through which potassium ions pass.

Identifier: GO:0034705
Parent terms: is a cation channel complex
Child terms with annotated genes: voltage-gated potassium channel complex (12); mitochondrial ATP-gated potassium channel complex (1)
Aspect: cellular component
Evidence codes: IDA direct assay

Genes annotated directly (1):
- Ork1 (Open rectifier K[+] channel 1): part of, IDA PMID:19564427

Further genes annotated to more specific terms (13):
- CG1824 (uncharacterized protein)
- Dpp10 (Dipeptidyl peptidase 10)
- eag (ether a go-go)
- Elk (Eag-like K[+] channel)
- Hk (Hyperkinetic)
- Ih (I[[h]] channel)
- KCNQ (KCNQ potassium channel)
- sei (seizure)
- Sh (Shaker)
- Shab (Shaker cognate b)
- Shal (Shaker cognate l)
- Shaw (Shaker cognate w)
- Shawl (Shaw-like)
